Gene list: PROGRESSIVE SUPRANUCLEAR PALSY
Species: Homo sapiens
Database: Enrichr library GWAS Catalog 2025
Set type: genes mapped to variants associated with a trait
Resource: https://www.ebi.ac.uk/gwas

Genes (15):
- BMS1 (BMS1 ribosome biogenesis factor)
- IL21 (interleukin 21)
- RUNX2 (RUNX family transcription factor 2)
- IRF4 (interferon regulatory factor 4)
- MAPT (microtubule associated protein tau)
- SP1 (Sp1 transcription factor)
- ASAP1 (ArfGAP with SH3 domain, ankyrin repeat and PH domain 1)
- IL2 (interleukin 2)
- EIF2AK3 (eukaryotic translation initiation factor 2 alpha kinase 3)
- MOBP (myelin associated oligodendrocyte basic protein)
- DNAI3 (dynein axonemal intermediate chain 3)
- CD8B (CD8 subunit beta)
- STX6 (syntaxin 6)
- DUSP10 (dual specificity phosphatase 10)
- SLCO1A2 (solute carrier organic anion transporter family member 1A2)
